Gene set: Ventricular Dysfunction
Species: Homo sapiens
Database: Harmonizome dataset CTD Gene-Disease Associations
Link: http://ctdbase.org/detail.go?type=disease&acc=MESH:D018754
Set type: disease
Association: gene-disease associations by manual literature curation
Measurement: association by literature curation

Genes (448):
TNF, ADORA1, ADRB1, GAA, DMD, ADORA2A, ALDH2, NPPA, VEGFA, TGFB1, AKT1, FOS, MAPK1, IL6, CAT, CASP3, MAPK3, BCL2, IGF1, REN, ABCB1, CXCL8, KCNH2, SLC22A2, EDN1,
BCL2L1, ADRB2, NOS2, MMP2, ADRA1B, IL1B, HMOX1, JUN, BAX, ATP2A2, PKM, RELA, NPPB, NFKB1, FAS, CYP3A4, IL10, SLC22A1, PPARGC1A, AGT, SOD2, FOXO3, EGFR, NR3C1, IL12B,
CYP1A2, BCL2L11, EGR1, ASNS, SLC22A3, INS, CCN2, MYH7, CCL2, IL12A, TH, MYH6, IFNG, PRKCD, NES, CYCS, FN1, ST13, SERPINE1, HIF1A, PRKCE, PRKCA, STAT3, MYC, ADRA1A,
PLCG1, RAC1, CREB1, GSTP1, ICAM1, G6PD, NCF2, ABCC3, GSK3B, DDIT3, COL3A1, FASLG, ANGPT2, TGFB2, MAOA, EIF4EBP1, CASP7, NOS3, F3, MMP9, ACHE, CREM, PC, FOXO1, CPT1A,
MAPK8, ASAH1, PTGS2, PPARG, SLC8A1, IGF1R, CASP9, CDKN1A, BID, RPS6KB1, SQSTM1, AIFM1, GNAS, HMGCR, CYP2D6, SOD1, GATA4, SRC, S100A8, PARP1, GRINA, NGF, MAP2K1, CYBA, PTEN,
ADRB3, LEP, CLU, VIM, CCND3, SREBF1, TP53, CASP8, S100B, DRD1, GAP43, MAP3K5, DUSP1, NCF1, NUPR1, ABCG2, PCK1, GOT2, HSPA5, E2F1, COL1A1, RYR2, VCAM1, HMGCS1, ATF4,
ADRA1D, RB1, GPT, ARRB2, MAPK9, CYP1A1, APP, GCLC, GCLM, TNFRSF10B, CCND1, MBP, GFAP, SLC2A3, TAGLN, FKBP5, NOS1, BDNF, SREBF2, PRDX2, NFE2L2, DUT, PPARA, CALR, SYP,
BNIP3, GDPD3, MCM7, CASP6, FOLR1, ATP5F1A, ITGB1, CXCL2, GPX2, SPP1, PLAT, PTK2, TLR4, NQO1, BIRC5, SCD, XDH, FKBP1B, PRKCI, DES, GAL, NFKBIA, MAP2K2, GSR, HRAS,
TFRC, CRH, ODC1, NPY, BAK1, NDUFV2, CYP2B6, ABCC2, TAC1, HSPB1, SERPINH1, ERN1, PRKAA1, CDKN2C, UCHL1, ENO1, XBP1, OGA, GSTM1, ATP5F1B, ACTA2, IGFBP1, ETFB, ACO2, PRL,
ENDOG, NBN, UCP2, TIMP2, DRD2, TXNRD1, HMBS, EPHX1, IL1A, HMGB2, PIGA, IL2, MAPK14, CYP2E1, RPS6KA1, LSS, NOX4, SLC5A1, BACH1, MPO, TRAF2, EIF2AK3, ACADM, GPX4, MAP1LC3B,
CDKN1C, ABCC1, RAF1, POMC, KDR, TK1, FLT1, ALAS1, CASP12, MTOR, FOSB, TSC2, TNFRSF1A, IL4, GSTT1, HCN4, LOX, GADD45G, LIPE, PPP2CA, ITGA2, S100A9, MAP2K3, TIMP1, HSPA8,
ERP29, CASP2, JUNB, CD36, GAPDH, ADIPOR2, DDX49, STMN1, NPHS2, HTR1A, CDKN1B, APAF1, POU5F1, CEBPB, ACACA, CYP4F2, RBL2, XIAP, KEAP1, ALDH1A1, TXN, GH1, CFLAR, DNMT1, ANGPTL4,
IRS1, CCNF, ITGAM, PRDM2, CCNB2, MYL9, STBD1, TNFSF10, HSPA1A, LPL, NTS, TFAM, MAP2, KCNJ6, ADCY6, POR, HERPUD1, LHB, PCNA, FYN, CAV3, GNB2, CCNE1, UGDH, AKT2,
ADRA2A, HHIP, COX6A1, MMP13, FOSL2, ABL1, CDC25A, EGF, NDUFA7, AADAT, BHMT, CCND2, PPP1R1B, LDHB, IRS2, UBA52, KCNA5, MYLK, TGFBR1, MAPT, AGTR1, PKLR, HTR2C, ACTB, CAMK2A,
VDAC1, CDK2, ARRB1, TF, HSPA4, JAK1, ATF3, EIF4B, ATP5PD, CXCL9, SET, DDIT4, ACE, MMP3, TUBA1B, AK3, HSP90AA1, ANXA3, UNG, HLA-F, ALB, SULT1A3, HSPB6, PPP2CB, DUSP8,
CYP2C9, IGFBP2, SLC15A1, CKB, GPX1, HPN, BECN1, F2, ABCC4, GSTA4, SELENOP, DLAT, ATF2, GRB14, IGFBP3, MSMO1, PRDX6, PALLD, UGT2B17, CDH13, DIO2, ATG4B, AFMID, SLC75A1, LDLR,
EPOR, CCT2, CBR1, NPHS1, CALCA, PNRC1, SLC4A4, ZMYM2, FGFR1, HMGB1, CASP4, CCNE2, ZBTB16, LYZ, CALD1, PDIA3, CRP, KIFC1, TUBA4A, USF1, CYP1B1, MKI67, HPS1, MAP1B, TCF19,
FDFT1, MMP1, AVP, SQLE, GADD45A, TEX261, TAGLN3, DEPP1, NINJ1, BARD1, SULT1A1, H2AX, G6PC1, BAD, WIPI1, TFDP1, EDNRA, CREBBP, MLX, SELP, BAG1, PIK3R1, GJA1
